Gene list: decreased plasma cell number
Species: Mus musculus (genes given as human orthologs)
Database: Harmonizome dataset MPO Gene-Phenotype Associations
Description: reduced number of terminally differentiated, post-mitotic, short-lived cells of the B cell lineage devoted to producing large amounts of immunoglobulin (Mammalian Phenotype Ontology, MP_0008098)
Link: http://www.informatics.jax.org/searches/Phat.cgi?id=MP:0008098
Set type: phenotype
Association: gene-phenotype associations from phenotyping studies of knockout mice
Measurement: association by various assays depending on phenotype

Genes (17):
- IRF4 (interferon regulatory factor 4)
- CD274 (CD274 molecule)
- TNFRSF17 (TNF receptor superfamily member 17)
- CD4 (CD4 molecule)
- RGS1 (regulator of G protein signaling 1)
- MADCAM1 (mucosal vascular addressin cell adhesion molecule 1)
- PRDM1 (PR/SET domain 1)
- IL2RG (interleukin 2 receptor subunit gamma)
- ICOS (inducible T cell costimulator)
- GPR183 (G protein-coupled receptor 183)
- NKX2-3 (NK2 homeobox 3)
- MTOR (mechanistic target of rapamycin kinase)
- GALNT1 (polypeptide N-acetylgalactosaminyltransferase 1)
- JCHAIN (joining chain of multimeric IgA and IgM)
- TNFSF15 (TNF superfamily member 15)
- EEF1A2 (eukaryotic translation elongation factor 1 alpha 2)
- IGHM (immunoglobulin heavy constant mu)
